Organism: Drosophila melanogaster
Source: Alliance of Genome Resources curated wild-type expression

Genes expressed here (5):
- Obp83a (Odorant-binding protein 83a): (adult stage, immunohistochemistry) PMID:11754509
- Obp83b (Odorant-binding protein 83b): (adult stage, immunohistochemistry) PMID:11754509
- Or19a (Odorant receptor 19a): (adult stage, in situ reporter) PMID:16139208
- Or19b (Odorant receptor 19b): (adult stage, in situ reporter) PMID:16139208; (adult stage, in situ reporter)
- Or43a (Odorant receptor 43a): (adult stage, in situ reporter) PMID:17220884; (adult stage, in situ reporter) PMID:16139208

Structure: antennal intermediate sensillum ai3
Olfactory intermediate sensillum of antennal segment 3 that houses the dendrites of three olfactory receptor neurons, expressing Or2a, Or19a and Or43a (Grabe et al., 2016).
Identifier: FBbt:00067000
Synonyms: antennal intermediate sensillum I3; antennal trichoid sensillum at3; I-3 sensillum
Parent terms: is a intermediate sensillum of antennal segment 3
